Organism: Arabidopsis thaliana
Source: Gene Ontology annotations
Aspect: biological process
Evidence codes: IBA biological aspect of ancestor; IEA electronic annotation; IMP mutant phenotype

Genes annotated directly (6):
- AT5G03220 (Mediator complex, subunit Med7): involved in, IBA
- KELP (transcriptional coactivator p15 (PC4) family protein (KELP)): involved in, IEA
- AT5G09240 (ssDNA-binding transcriptional regulator): involved in, IEA
- AT2G22370: involved in, IMP PMID:24451981; IBA
- KIWI (ssDNA-binding transcriptional regulator): involved in, IEA
- AT5G03500 (Mediator complex, subunit Med7): involved in, IBA

Further genes annotated to more specific terms (4):
RPT4A, AT1G45000, AT5G42060, AT1G64490

GO term: positive regulation of transcription initiation by RNA polymerase II
Any process that increases the rate, frequency or extent of a process involved in starting transcription from an RNA polymerase II promoter.
Identifier: GO:0060261
Synonyms: positive regulation of transcription initiation from RNA polymerase II promoter
Parent terms: is a positive regulation of transcription by RNA polymerase II; is a regulation of transcription initiation by RNA polymerase II; is a positive regulation of DNA-templated transcription initiation
Regulates: positively regulates transcription initiation at RNA polymerase II promoter
Child terms with annotated genes: positive regulation of RNA polymerase II transcription preinitiation complex assembly (7)
